M16.56 Protein synthesis
Homo sapiens, BloodGen3 blood transcription modules

Module aggregate: A1
Method: co-expression across 16 blood transcriptome conditions

Genes (38):
ADRB2, AHSA1, ATP5MC2, BCL9, BORCS7, CDK2AP2, CHCHD3, CIB1, ECD, EEF1A1, HSPA8, LOC400455, LOC402251, LOC440589, LOC642755, LOC645436, LOC648210, MED7, MRRF, NME3, NOP56, PEA15, PHF10, PIK3R1, PYM1,
RIOK1, RPL14, RPL24, RPL32, RPS6, SF3A2, SLC25A5, SNRPD2, TMEM126B, TMEM147, TMSB10, TUBG2, ZC3H15
